calcium ion transport into cytosol
Homo sapiens, miEAA, miRPathDB GO Biological process mature

microRNAs (2):
- hsa-miR-196b-5p
- hsa-miR-4670-5p
